Organism: Drosophila melanogaster
Source: FlyBase gene groups

Members (1):
- uex (unextended)

Gene group: Cnnm-type mg[2+]-efflux transporter subunits (CNNM)
Identifier: FBgg0001882
Parent terms: subgroup of Ion channels by conductance (ICC)
